Compound: Kinome_348
Species: Homo sapiens
Database: DSigDB
Evidence: kinase inhibitor profiling, Roche panel

Targets (3):
- CDC7 (cell division cycle 7): Ki 0.630957 nM
- HIPK2 (homeodomain interacting protein kinase 2): Ki 7.94328 nM
- ROCK2 (Rho associated coiled-coil containing protein kinase 2): Ki 10.0 nM
